Gene set: PMC6547541-13059 2019 1713 MOESM2 ESM.xlsx-Eig DN-Unnamed 73
Species: Homo sapiens
Database: Enrichr library Rummagene signatures
Study: PMC6547541
Set type: gene sets mined from supplementary tables of open-access papers
Resource: https://rummagene.com/

Labelled down (16):
- TRAF4 (TNF receptor associated factor 4)
- SMAGP (small cell adhesion glycoprotein)
- VTN (vitronectin)
- TET3 (tet methylcytosine dioxygenase 3)
- ZNF444 (zinc finger protein 444)
- TNFRSF10D (TNF receptor superfamily member 10d)
- TRPM4 (transient receptor potential cation channel subfamily M member 4)
- WWC1 (WW and C2 domain containing 1)
- USP54 (ubiquitin specific peptidase 54)
- TNFRSF10C (TNF receptor superfamily member 10c)
- SEL1L3 (SEL1L family member 3)
- TNFRSF10B (TNF receptor superfamily member 10b)
- TCIRG1 (T cell immune regulator 1, ATPase H+ transporting V0 subunit a3)
- SP100 (SP100 nuclear body protein)
- TNFRSF10A (TNF receptor superfamily member 10a)
- TNNI2 (troponin I2, fast skeletal type)
